Organism: Caenorhabditis elegans
Source: WormBase anatomy annotations

Genes expressed here (4):
- egl-18 (Putative transcription factor egl-18): WBPaper00004833
- elt-6 (Transcription factor elt-6): WBPaper00004833
- hcp-3 (Histone H3-like centromeric protein hcp-3): uncertain, WBPaper00005281
- ten-1 (EGF-like domain-containing protein;Teneurin-1;Tox-GHH domain-containing protein): WBPaper00025239

Structure: ABplapapppa
embryonic cell
Identifier: WBbt:0006593
Parent terms: is a apoptotic cell; is a embryonic cell
